GATA4 (GATA binding protein 4) (part 5 of 8)
Homo sapiens, GTRD 20.06

Method: at least one ChIP-seq meta-cluster of the factor in the promoter, -1000 to +100 bp from the transcription start site

Bound genes, continued:
GGT7, GHDC, GHET1, GHITM, GHR, GHRHR, GHRL, GHRLOS, GID4, GID8, GIGYF2, GIHCG, GIN1, GINM1, GINS1, GINS2, GINS3, GIPC1, GIPR, GIRGL, GIT1, GIT2, GJB1, GJB3, GJD4,
GK5, GKN1, GKN2, GLA, GLB1, GLB1L, GLB1L3, GLCCI1, GLCE, GLDC, GLDN, GLE1, GLG1, GLI1, GLI2, GLI3, GLI4, GLIPR1, GLIPR1L1, GLIPR2, GLIS1, GLIS3, GLMP, GLO1, GLOD4,
GLRA1, GLRA3, GLRB, GLRX, GLRX2, GLRX3, GLRX5, GLS, GLS2, GLT8D1, GLT8D2, GLTC1, GLTP, GLTPD2, GLUD1, GLUD1P2, GLUD1P3, GLUL, GLYATL1, GLYATL1-AS1, GLYCTK, GLYR1, GMCL1, GMDS, GMDS-DT,
GMEB1, GMFB, GMFG, GMIP, GMNC, GMNN, GMPPA, GMPPB, GMPR, GMPR2, GMPS, GNA11, GNA12, GNA13, GNA14-AS1, GNA15-DT, GNAI1, GNAI2, GNAI3, GNAL, GNAO1, GNAQ, GNAS, GNAT2, GNAZ,
GNB1, GNB1-DT, GNB1L, GNB2, GNB3, GNB4, GNB5, GNE, GNG10, GNG12-AS1, GNG4, GNG5, GNL1, GNL2, GNL3, GNPAT, GNPDA1, GNPDA2, GNPNAT1, GNPTG, GNRH1, GNRHR2, GNS, GOLGA1, GOLGA2,
GOLGA2P5, GOLGA3, GOLGA4, GOLGA4-AS1, GOLGA5, GOLGA7, GOLGA7B, GOLGA8A, GOLGA8B, GOLGB1, GOLIM4, GOLM1, GOLM2, GOLPH3, GOLPH3L, GOLT1A, GOLT1B, GON4L, GON7, GOPC, GORAB, GORAB-AS1, GORASP1, GORASP2, GOSR1,
GOSR2, GOT1, GOT1-DT, GOT1L1, GOT2, GP2, GP6, GPA33, GPAA1, GPALPP1, GPAM, GPAT3, GPAT4, GPATCH11, GPATCH2, GPATCH2L, GPATCH3, GPATCH4, GPATCH8, GPBAR1, GPBP1, GPBP1L1, GPC2, GPC3, GPC4,
GPC5, GPC5-AS1, GPC6, GPCPD1, GPD1, GPD1L, GPD2, GPHN, GPHRA, GPHRB, GPI, GPKOW, GPM6A, GPM6B, GPN1, GPN2, GPN3, GPNMB, GPR107, GPR108, GPR137, GPR137B, GPR137C, GPR141, GPR146,
GPR155, GPR156, GPR157, GPR158, GPR160, GPR161, GPR176, GPR176-DT, GPR180, GPR183, GPR19, GPR199P, GPR21, GPR35, GPR39, GPR55, GPR63, GPR78, GPR85, GPR87, GPRASP3, GPRC5A, GPRC5C, GPRC5D-AS1, GPRIN2,
GPRIN3, GPS1, GPS2, GPS2P2, GPSM1, GPSM2, GPSM3, GPT, GPT2, GPX1, GPX2, GPX3, GPX4, GPX5, GPX8, GRAMD1A, GRAMD1B, GRAMD1C, GRAMD2A, GRAMD2B, GRAMD4, GRAP2, GRB10, GRB14, GRB2,
GRB7, GREB1, GREB1L, GREB1L-AS1, GREM1-AS1, GREM2, GRHL1, GRHL2, GRHL3, GRHPR, GRIA1, GRIA4, GRID1-AS2, GRIK1-AS3, GRIK2, GRIK4, GRIN1, GRIN2A, GRIN2B, GRINA, GRIP1, GRIP2, GRK2, GRK4, GRK5,
GRK5-AS1, GRK6, GRM3, GRM4, GRM7-AS1, GRM8, GRN, GRPEL1, GRPEL2, GRWD1, GS1-204I12.4, GS1-24F4.2, GS1-279B7.1, GSAP, GSC, GSDMB, GSDME, GSE1, GSG1, GSK3A, GSK3B, GSK3B-DT, GSKIP, GSPT1, GSR,
GSS, GSTA2, GSTA3, GSTA4, GSTCD, GSTK1, GSTM3, GSTM4, GSTO1, GSTO2, GSTO3P, GSTP1, GSTZ1, GTF2A1, GTF2A1-AS1, GTF2A2, GTF2B, GTF2E1, GTF2E2, GTF2F2, GTF2H1, GTF2H2C, GTF2H3, GTF2H4, GTF2H5,
GTF2IP12, GTF2IRD1, GTF2IRD1P1, GTF3A, GTF3C1, GTF3C2, GTF3C2-AS2, GTF3C3, GTF3C4, GTF3C5, GTF3C6, GTPBP1, GTPBP2, GTPBP3, GTPBP4, GTPBP6, GTPBP8, GTSE1, GTSE1-DT, GUCA1A, GUCA2A, GUCD1, GUCY1A1, GUCY1A2, GUCY1B1,
GUCY2GP, GUF1, GUK1, GULP1, GUSB, GUSBP1, GUSBP11, GUSBP12, GUSBP2, GUSBP5, GVQW3, GXYLT1, GXYLT2, GYG1, GYPA, GYS1, GZF1, GZMK, H1-10, H1-2, H1-3, H1-4, H1-5, H1-7, H1-9P,
H2AC10P, H2AC11, H2AC12, H2AC13, H2AC14, H2AC15, H2AC16, H2AC17, H2AC20, H2AC21, H2AC25, H2AC4, H2AC6, H2AC7, H2AC8, H2AC9P, H2AJ, H2AX, H2AZ1, H2AZ2, H2AZ2-DT, H2BC10, H2BC11, H2BC12, H2BC13,
H2BC14, H2BC15, H2BC16P, H2BC17, H2BC18, H2BC21, H2BC26, H2BC3, H2BC4, H2BC5, H2BC6, H2BC7, H2BC8, H2BC9, H2BP3, H3-3A, H3-3B, H3C1, H3C10, H3C11, H3C12, H3C13, H3C4, H3C6, H3C7,
H3C8, H3C9P, H3P3, H3P32, H3P9, H4C1, H4C11, H4C12, H4C13, H4C16, H4C2, H4C3, H4C4, H4C5, H4C8, H6PD, HAAO, HABP2, HACD1, HACD2, HACD3, HACE1, HACL1, HACL2, HADH,
HADHA, HADHB, HAGH, HAGHL, HAL, HAMP, HAND1, HAPLN1, HAPSTR1, HARBI1, HARS1, HARS2, HAS2, HAS3, HASPIN, HAT1, HAUS1, HAUS2, HAUS3, HAUS4, HAUS5, HAUS5-DT, HAUS6, HAUS7, HAUS8,
HAUS8P1, HAVCR1, HAVCR2, HAX1, HBD, HBEGF, HBP1, HBS1L, HCCS, HCCS-DT, HCFC1, HCFC2, HCG15, HCG18, HCG20, HCG25, HCG27, HCN1, HCN3, HCN4, HDAC1, HDAC10, HDAC11, HDAC2, HDAC3,
HDAC4, HDAC4-AS1, HDAC5, HDAC6, HDAC7, HDAC8, HDAC9, HDDC2, HDDC3, HDGF, HDGFL2, HDGFL3, HDHD2, HDHD5, HDHD5-AS1, HDIP1, HDLBP, HDX, HEATR1, HEATR4, HEATR5A, HEATR5A-DT, HEATR5B, HEATR6, HEBP1,
HEBP2, HECA, HECTD1, HECTD2, HECTD3, HECTD4, HECW1, HECW2, HECW2-AS1, HEG1, HEIH, HELB, HELLS, HELQ, HELT, HELZ, HEMGN, HEMK1, HEMK2, HENMT1, HEPH, HEPN1, HERC1, HERC2P2, HERC3,
HERC4, HERC5, HERC6, HERPUD1, HERPUD2, HERPUD2-AS1, HES1, HES4, HES5, HES6, HESX1, HEXA, HEXA-AS1, HEXB, HEXD, HEXIM1, HEXIM2, HEXIM2-AS2, HEY1, HEY2, HEY2-AS1, HFM1, HGD, HGFAC, HGH1,
HGS, HGSNAT, HHAT, HHEX, HHIP, HHIP-AS1, HHLA1, HHLA2, HIBADH, HIBCH, HIC1, HIC2, HID1, HIF1A, HIF1A-AS3, HIF1AN, HIF3A, HIGD1A, HIGD1AP13, HIGD2A, HIGD2B, HIKESHI, HILPDA, HILPDA-AS1, HINFP,
HINT1, HINT2, HINT3, HIP1, HIP1R, HIPK1, HIPK1-AS1, HIPK3, HIRA, HIRIP3, HISLA, HIST1H3B, HIST1H3C, HIST2H2AA4, HIVEP1, HIVEP3, HJURP, HJV, HK1, HK3, HLA-A, HLA-DMA, HLA-E, HLA-F, HLA-F-AS1,
HLA-L, HLA-V, HLCS, HLF, HLTF, HLTF-AS1, HLX, HLX-AS1, HM13, HM13-AS1, HM13-IT1, HMBOX1, HMBS, HMCES, HMCN1, HMCN2, HMG20A, HMG20B, HMGA1, HMGA2, HMGB1, HMGB1P35, HMGB1P50, HMGB1P7, HMGB2,
HMGB3P22, HMGB3P29, HMGB3P4, HMGB4, HMGCL, HMGCR, HMGCS1, HMGCS2, HMGN1P19, HMGN1P32, HMGN1P33, HMGN2, HMGN2P26, HMGN3, HMGN3-AS1, HMGN4, HMGXB3, HMMR, HMOX1, HMOX2, HMX3, HNF1A, HNF1A-AS1, HNF1B, HNF4A,
HNF4A-AS1, HNF4G, HNMT, HNRNPA0, HNRNPA1, HNRNPA1P17, HNRNPA1P21, HNRNPA1P45, HNRNPA1P57, HNRNPA2B1, HNRNPA3, HNRNPA3P10, HNRNPA3P7, HNRNPA3P9, HNRNPAB, HNRNPC, HNRNPCP3, HNRNPD, HNRNPDL, HNRNPF, HNRNPH1, HNRNPH2, HNRNPH3, HNRNPK, HNRNPL,
HNRNPLL, HNRNPM, HNRNPR, HNRNPU, HNRNPUL1, HNRNPUL2, HNRNPUL2-BSCL2, HOATZ, HOMER1, HOMER2, HOMEZ, HOOK1, HOOK2, HOOK3, HOPX, HOTAIRM1, HOXA-AS3, HOXA10, HOXA10-AS, HOXA10-HOXA9, HOXA11-AS, HOXA13, HOXA5, HOXA7, HOXA9,
HOXB-AS3, HOXB3, HOXB5, HOXB6, HOXB9, HOXC-AS1, HOXC12, HOXC5, HOXC6, HOXC9, HOXD11, HP, HP1BP3, HPAT5, HPCA, HPCAL1, HPCAL4, HPD, HPGD, HPN, HPR, HPS1, HPS3, HPS4, HPS5,
HPS6, HPSE2, HPX, HRAS, HRAT17, HRCT1, HRG, HRGP2, HRH1, HRH4, HROB, HS1BP3, HS1BP3-IT1, HS2ST1, HS3ST1, HS3ST2, HS3ST3B1, HS3ST5, HS6ST1, HSBP1, HSBP1L1, HSCB, HSD11B1L, HSD17B1-AS1, HSD17B11,
HSD17B12, HSD17B14, HSD17B2, HSD17B4, HSD17B6, HSD17B7, HSD17B8, HSD3B1, HSD52, HSDL2, HSF1, HSF2, HSF2BP, HSF4, HSF5, HSP90AA1, HSP90AB1, HSP90B1, HSPA12A, HSPA13, HSPA14, HSPA1A, HSPA1B, HSPA1L, HSPA2,
HSPA2-AS1, HSPA4, HSPA4L, HSPA5, HSPA5-DT, HSPA6, HSPA8, HSPA8P15, HSPA9, HSPB1, HSPB2, HSPB2-C11orf52, HSPB3, HSPB6, HSPB8-AS1, HSPB9, HSPBAP1, HSPBP1, HSPD1, HSPD1P5, HSPE1, HSPE1-MOB4, HSPE1P27, HSPG2, HSPH1,
HTATIP2, HTATSF1, HTD2, HTR1D, HTR2B, HTR3A, HTR5A, HTR7P1, HTRA2, HTRA3, HTT, HTT-AS, HUNK, HUS1, HUWE1, HVCN1, HYAL1, HYAL3, HYAL4, HYCC1, HYCC2, HYDIN, HYI, HYI-AS1, HYKK,
HYLS1, HYOU1, HYOU1-AS1, HYPK, IAPP, IARS1, IBTK, ICA1L, ICAM1, ICAM2, ICAM4, ICAM4-AS1, ICAM5, ICE1, ICE2, ICMT, ICMT-DT, ID1, ID2, ID2-AS1, ID3, IDE, IDH1, IDH1-AS1, IDH2,
IDH3A, IDH3B, IDH3G, IDI1, IDNK, IDO1, IDS, IDUA, IER2, IER3, IER3IP1, IER5, IER5L, IFFO1, IFFO2, IFI16, IFI27, IFI27L1, IFI30, IFI35, IFI44L, IFI6, IFIH1, IFIT1, IFIT2,
IFIT3, IFIT5, IFITM1, IFITM2, IFITM3, IFNA20P, IFNAR1, IFNAR2, IFNAR2-IL10RB, IFNE, IFNGR2, IFNL4P1, IFRD1, IFRD2, IFT122, IFT140, IFT172, IFT20, IFT22, IFT25, IFT27, IFT38, IFT43, IFT46, IFT52,
IFT54, IFT56, IFT57, IFT70A, IFT70B, IFT74, IFT74-AS1, IFT80, IFT81, IFT88, IFTAP, IGBP1, IGDCC3, IGDCC4, IGF1, IGF1R, IGF2BP1, IGF2BP2, IGF2BP3, IGF2R, IGFBP1, IGFBP2, IGFBP3, IGFBP6, IGFBPL1,
IGFL2, IGFL2-AS1, IGFL4, IGFLR1, IGHMBP2, IGHV3-19, IGKV2-18, IGKV2D-18, IGLV1-36, IGLV1-44, IGLV1-51, IGLV6-57, IGLV7-46, IGSF10, IGSF11, IGSF11-AS1, IGSF23, IGSF3, IGSF8, IGSF9, IGSF9B, IK, IKBIP, IKBKB, IKBKB-DT,
IKBKE, IKBKG, IKZF2, IKZF3, IKZF4, IKZF5, IL10RA, IL10RB, IL11RA, IL12A-AS1, IL13, IL13RA1, IL17B, IL17D, IL17RA, IL17RB, IL17RD, IL18, IL18R1, IL1B, IL1R1, IL1RAP, IL1RN, IL2, IL20,
IL22RA1, IL23A, IL23R, IL2RB, IL31RA, IL33R, IL34, IL38, IL4, IL40, IL4I1, IL4R, IL5, IL5RA, IL6R, IL6ST, IL6ST-DT, IL7R, ILDR1, ILDR2, ILF2, ILF3, ILF3-DT, ILK, ILKAP,
ILRUN, ILRUN-AS1, IMMP1L, IMMP2L, IMMT, IMP3, IMP4, IMPA1, IMPA2, IMPACT, IMPDH1, IMPDH2, IMPG1, IMPG2, INAFM1, INAFM2, INAVA, INCA1, INCENP, ING1, ING2, ING2-DT, ING3, ING4, ING5,
INGX, INHA, INHBA, INHBC, INHBE, INIP, INKA1, INKA2, INKA2-AS1, INMT, INMT-MINDY4, INO80, INO80B, INO80B-WBP1, INO80C, INO80D, INO80E, INPP1, INPP4A, INPP4B, INPP5A, INPP5B, INPP5E, INPP5F, INPP5K,
INPPL1, INSIG1, INSIG1-DT, INSIG2, INSL4, INSL6, INSM1, INSR, INSYN2B, INTS1, INTS10, INTS11, INTS12, INTS13, INTS14, INTS15, INTS2, INTS3, INTS4, INTS5, INTS6, INTS6-AS1, INTS6L, INTS6L-AS1, INTS7,
INTS8, INTS9, INTU, INVS, IP6K1, IP6K2, IPCEF1, IPMK, IPO11, IPO13, IPO4, IPO5, IPO7, IPO8, IPO9-AS1, IPPK, IQANK1, IQCB1, IQCC, IQCE, IQCF5, IQCH, IQCH-AS1, IQCJ, IQCK,
IQCN, IQGAP1, IQGAP2, IQGAP3, IQSEC1, IQUB, IRAG1, IRAG1-AS1, IRAG2, IRAK1BP1, IRAK3, IREB2, IRF1, IRF2, IRF2-DT, IRF2BP1, IRF2BP2, IRF2BPL, IRF3, IRF4, IRF5P1, IRF6, IRF7, IRF8, IRF9,
IRGQ, IRS1, IRS2, IRX3, IRX4, ISCA1, ISCA2, ISG15, ISG20, ISG20L2, ISL1, ISL1-DT, ISL2, ISLR2, ISM2, ISOC1, ISOC2, IST1, ISX, ISY1, ISY1-RAB43, ISYNA1, ITCH, ITFG1, ITFG2,
ITFG2-AS1, ITGA11, ITGA2, ITGA2-AS1, ITGA3, ITGA5, ITGA6, ITGA7, ITGA8, ITGA9, ITGA9-AS1, ITGAE, ITGAM, ITGAV, ITGAX, ITGB1, ITGB1-DT, ITGB1BP1, ITGB3BP, ITGB4, ITGB5, ITGB6, ITGB7, ITGB8, ITGB8-AS1,
ITGBL1, ITIH4, ITK, ITLN2, ITM2A, ITM2B, ITM2C, ITPA, ITPK1, ITPKA, ITPKB-IT1, ITPKC, ITPR1, ITPR1-DT, ITPR2, ITPR3, ITPRID1, ITPRID2, ITPRIP, ITPRIPL1, ITSN1, ITSN2, IVD, IVNS1ABP, IWS1,
IZUMO1, IZUMO4, JADE1, JADE2, JADE3, JAG1, JAG2, JAGN1, JAK1, JAK2, JAK3, JAKMIP1, JAKMIP1-DT, JAKMIP2, JAM2, JARID2, JARID2-AS1, JAZF1, JDP2, JKAMP, JMJD1C, JMJD1C-AS1, JMJD4, JMJD6, JMJD7,
JMJD7-PLA2G4B, JMJD8, JMY, JOSD1, JOSD2, JPH1, JPT1, JPT2, JPX, JRK, JRKL, JSRP1, JUNB, JUND, JUP, KALRN, KANK1, KANK1-AS1, KANK2, KANK3, KANSL1, KANSL1-AS1, KANSL1L, KANSL2, KANSL3,
KANTR, KARS1, KASH5, KAT14, KAT2A, KAT2B, KAT5, KAT6A, KAT6B, KAT7, KAT8, KATNA1, KATNAL1, KATNAL2, KATNB1, KATNBL1, KATNIP, KAZALD1, KAZALD1-DT, KAZN, KAZN-AS1, KBTBD13, KBTBD2, KBTBD3, KBTBD4,
KBTBD6, KBTBD6-DT, KBTBD7, KBTBD8, KC6, KCMF1, KCNA10, KCNA3, KCNA6, KCNA6-AS1, KCNAB1, KCNAB2, KCNB1, KCNB2, KCNC1, KCNC3, KCNC4, KCND1, KCNE1, KCNF1, KCNG1, KCNG3, KCNH1, KCNH2, KCNH4,
KCNH5, KCNH7, KCNIP1, KCNIP2, KCNIP2-AS1, KCNIP3, KCNIP4, KCNJ1, KCNJ10, KCNJ11, KCNJ13, KCNJ15, KCNJ16, KCNJ2, KCNJ3, KCNJ5, KCNJ5-AS1, KCNJ6, KCNJ8, KCNK1, KCNK10, KCNK12, KCNK2, KCNK5, KCNMA1-AS2,
KCNMB4, KCNN2, KCNN3, KCNQ1, KCNQ1OT1, KCNQ2, KCNQ3, KCNQ4, KCNQ5, KCNRG, KCNS2, KCNT1, KCNT2, KCNU1, KCNV2, KCP, KCTD1, KCTD10, KCTD11, KCTD13, KCTD14, KCTD15, KCTD16, KCTD18, KCTD2,
KCTD20, KCTD21, KCTD21-AS1, KCTD3, KCTD5, KCTD6, KCTD7, KCTD8, KCTD9, KDELR2, KDELR3, KDF1, KDM1A, KDM1B, KDM2A, KDM2B, KDM3A, KDM3B, KDM4A, KDM4B, KDM4C, KDM4D, KDM5A, KDM5B, KDM5C,
KDM5D, KDM6A, KDM6B, KDM7A, KDM7A-DT, KDM8, KDSR, KEAP1, KEL, KGD4, KHDC1, KHDC1-AS1, KHDC4, KHDRBS1, KHDRBS2, KHDRBS3, KHK, KHNYN, KHSRP, KIAA0040, KIAA0232, KIAA0319, KIAA0319L, KIAA0513, KIAA0586,
KIAA0753, KIAA0825, KIAA0930, KIAA1143, KIAA1191, KIAA1191P1, KIAA1191P2, KIAA1217, KIAA1328, KIAA1549, KIAA1586, KIAA1614, KIAA1671, KIAA1958, KIAA2012, KICS2, KIDINS220, KIF11, KIF12, KIF13A, KIF13B, KIF14, KIF15, KIF16B, KIF17,
KIF18A, KIF18B, KIF1A, KIF1B, KIF1C, KIF20A, KIF20B, KIF21A, KIF21B, KIF22, KIF23, KIF23-AS1, KIF25, KIF26A, KIF26B, KIF27, KIF2A, KIF2C, KIF3A, KIF3B, KIF3C, KIF5B, KIF5C, KIF9, KIFAP3,
KIFBP, KIFC1, KIFC2, KIFC3, KILH, KIN, KIRREL1, KIRREL3, KIRREL3-AS3, KIT, KITLG, KIZ, KLB, KLC1, KLC2, KLC4, KLF10, KLF11, KLF13, KLF14, KLF15, KLF16, KLF17P2, KLF2, KLF2-DT,
KLF3, KLF4, KLF4P1, KLF5, KLF6, KLF7, KLF8, KLHDC1, KLHDC10, KLHDC2, KLHDC3, KLHDC4, KLHDC7A, KLHDC8A, KLHDC8B, KLHDC9, KLHL11, KLHL12, KLHL17, KLHL18, KLHL2, KLHL20, KLHL21, KLHL24, KLHL25,
KLHL25P1, KLHL27, KLHL28, KLHL3, KLHL35, KLHL38, KLHL4, KLHL6, KLHL6-AS1, KLHL7, KLHL8, KLK11, KLK13, KLK6, KLK8, KLKP1, KLLN, KLRD1, KLRF2, KLRG1, KLRK1, KLRK1-AS1, KMO, KMT2A, KMT2B,
KMT2C, KMT2D, KMT2E, KMT5A, KMT5B, KMT5C, KNL1, KNSTRN, KNTC1, KPNA1, KPNA2, KPNA3, KPNA4, KPNA5, KPNA6, KPNA7, KPNB1, KPNB1-DT, KPTN, KRABD2, KRABD3, KRABD4, KRABD5, KRAS, KRI1,
KRIT1, KRR1, KRT10, KRT10-AS1, KRT13, KRT14, KRT15, KRT18, KRT18P15, KRT18P39, KRT18P46, KRT18P57, KRT18P65, KRT19, KRT19P2, KRT222, KRT223P, KRT23, KRT27, KRT39, KRT4, KRT42P, KRT5, KRT7, KRT7-AS,
KRT72, KRT8, KRT80, KRT81, KRT86, KRT8P46, KRT8P52, KRTAP1-5, KRTAP2-2, KRTAP2-3, KRTAP2-4, KRTAP21-3, KRTAP23-1, KRTAP25-1, KRTAP3-1, KRTAP4-12, KRTAP4-2, KRTAP4-4, KRTAP4-6, KRTAP4-7, KRTAP4-8, KRTAP9-4, KRTCAP2, KRTCAP3, KSR1,
KSR2, KTN1, KXD1, KY, KYAT1, KYNU, L1CAM, L1TD1, L29074.1, L2HGDH, L3HYPDH, L3MBTL1, L3MBTL2, L3MBTL3, LACC1, LACTB, LACTB2, LACTB2-AS1, LAD1, LAGE3, LAMA1, LAMA2, LAMA3, LAMA4, LAMA5,
LAMB1, LAMB2, LAMB3, LAMB4, LAMC1, LAMC2, LAMP1, LAMP2, LAMP3, LAMTOR1, LAMTOR2, LAMTOR4, LAMTOR5, LAMTOR5-AS1, LANCL1, LANCL2, LAP3, LAPTM4A, LAPTM4B, LAPTM5, LARGE1, LARP1, LARP1B, LARP4, LARP4B,
LARP7, LARS1, LARS2, LAS1L, LASP1, LATS1, LATS2, LAX1, LAYN, LBH, LBHD1, LBR, LBX2-AS1, LCA5, LCA5L, LCAT, LCDR, LCK, LCLAT1, LCMT1, LCMT1-AS1, LCMT1-AS2, LCMT2, LCN9, LCNL1,
LCOR, LCORL, LCT, LDAH, LDB1, LDB2, LDB3, LDC1P, LDHA, LDHB, LDHC, LDHD, LDLR, LDLRAD3, LDLRAD4, LDLRAP1, LEAP2, LEF1, LEF1-AS1, LEFTY1, LEKR1, LEMD1, LEMD1-AS1, LEMD2, LEMD3,
LENG1, LENG8, LENG8-AS1, LENG9, LEO1, LEPR, LEPROT, LEPROTL1, LETM1, LETM2, LETMD1, LFNG, LGALS1, LGALS3, LGALS3BP, LGALS4, LGALS8, LGALS8-AS1, LGALS9, LGALSL, LGI1, LGI2, LGI3, LGI4, LGMN,
LGR4, LGR5, LGR6, LGSN, LHCGR, LHFPL1, LHPP, LHX2, LHX6, LHX8, LIAS, LIAT1, LIF-AS1, LIFR, LIG1, LIG3, LIG4, LIMA1, LIMCH1, LIMD1, LIMD2, LIMK2, LIMS1, LIN28A, LIN28B,
LIN28B-AS1, LIN37, LIN52, LIN54, LIN7A, LIN7B, LIN7C, LINC-PINT, LINC00102, LINC00106, LINC00112, LINC00113, LINC00158, LINC00160, LINC00161, LINC00189, LINC00210, LINC00216, LINC00222, LINC00240, LINC00254, LINC00261, LINC00276, LINC00303, LINC00310,
LINC00323, LINC00327, LINC00330, LINC00334, LINC00339, LINC00348, LINC00358, LINC00362, LINC00365, LINC00373, LINC00410, LINC00426, LINC00445, LINC00454, LINC00457, LINC00458, LINC00460, LINC00462, LINC00467, LINC00471, LINC00472, LINC00479, LINC00492, LINC00499, LINC00501,
LINC00520, LINC00543, LINC00547, LINC00562, LINC00567, LINC00570, LINC00575, LINC00578, LINC00587, LINC00607, LINC00609, LINC00616, LINC00620, LINC00635, LINC00639, LINC00640, LINC00641, LINC00652, LINC00656, LINC00662, LINC00665, LINC00667, LINC00668, LINC00670, LINC00680,
LINC00682, LINC00687, LINC00691, LINC00706, LINC00707, LINC00852, LINC00853, LINC00856, LINC00862, LINC00863, LINC00869, LINC00877, LINC00881, LINC00886, LINC00901, LINC00908, LINC00910, LINC00911, LINC00921, LINC00922, LINC00928, LINC00933, LINC00934, LINC00937, LINC00940,
LINC00941, LINC00951, LINC00957, LINC00958, LINC00964, LINC00970, LINC00974, LINC00996, LINC01010, LINC01011, LINC01012, LINC01013, LINC01028, LINC01031, LINC01069, LINC01074, LINC01082, LINC01089, LINC01091, LINC01101, LINC01116, LINC01121, LINC01124, LINC01126, LINC01132,
LINC01133, LINC01134, LINC01140, LINC01144, LINC01145, LINC01149, LINC01152, LINC01179, LINC01206, LINC01224, LINC01227, LINC01229, LINC01234, LINC01241, LINC01250, LINC01260, LINC01264, LINC01273, LINC01275, LINC01289, LINC01291, LINC01293, LINC01300, LINC01303, LINC01315,
LINC01331, LINC01332, LINC01337, LINC01350, LINC01352, LINC01354, LINC01362, LINC01365, LINC01386, LINC01387, LINC01391, LINC01392, LINC01399, LINC01409, LINC01410, LINC01411, LINC01426, LINC01431, LINC01433, LINC01441, LINC01455, LINC01465, LINC01471, LINC01474, LINC01482,
LINC01485, LINC01499, LINC01500, LINC01504, LINC01508, LINC01513, LINC01516, LINC01531, LINC01538, LINC01547, LINC01549, LINC01550, LINC01551, LINC01554, LINC01558, LINC01559, LINC01562, LINC01564, LINC01565, LINC01569, LINC01572, LINC01585, LINC01592, LINC01600, LINC01603,
LINC01605, LINC01606, LINC01611, LINC01613, LINC01619, LINC01623, LINC01630, LINC01635, LINC01671, LINC01686, LINC01696, LINC01697, LINC01703, LINC01704, LINC01707, LINC01717, LINC01718, LINC01730, LINC01732, LINC01748, LINC01753, LINC01755, LINC01762, LINC01767, LINC01770,
LINC01775, LINC01776, LINC01778, LINC01779, LINC01780, LINC01781, LINC01782, LINC01787, LINC01806, LINC01807, LINC01812, LINC01819, LINC01820, LINC01821, LINC01825, LINC01829, LINC01843, LINC01844, LINC01852, LINC01853, LINC01870, LINC01871, LINC01873, LINC01876, LINC01878,
LINC01884, LINC01890, LINC01907, LINC01909, LINC01910, LINC01915, LINC01923, LINC01925, LINC01929, LINC01931, LINC01933, LINC01962, LINC01970, LINC01972, LINC01978, LINC01979, LINC01985, LINC01989, LINC01998, LINC02015, LINC02018, LINC02024, LINC02028, LINC02029, LINC02033,
LINC02037, LINC02039, LINC02055, LINC02057, LINC02068, LINC02080, LINC02097, LINC02098, LINC02104, LINC02112, LINC02115, LINC02140, LINC02154, LINC02166, LINC02168, LINC02172, LINC02173, LINC02175, LINC02192, LINC02200, LINC02201, LINC02205, LINC02226, LINC02236, LINC02240,
LINC02241, LINC02243, LINC02248, LINC02253, LINC02257, LINC02260, LINC02263, LINC02266, LINC02268, LINC02272, LINC02275, LINC02280, LINC02282, LINC02284, LINC02288, LINC02292, LINC02303, LINC02309, LINC02321, LINC02328, LINC02331, LINC02345, LINC02356, LINC02363, LINC02366,
LINC02387, LINC02389, LINC02392, LINC02400, LINC02402, LINC02404, LINC02408, LINC02410, LINC02412, LINC02418, LINC02420, LINC02429, LINC02433, LINC02443, LINC02453, LINC02458, LINC02465, LINC02466, LINC02473, LINC02482, LINC02487, LINC02499, LINC02502, LINC02511, LINC02518,
LINC02519, LINC02522, LINC02525, LINC02527, LINC02532, LINC02534, LINC02535, LINC02541, LINC02542, LINC02546, LINC02547, LINC02569, LINC02577, LINC02582, LINC02593, LINC02594, LINC02608, LINC02609, LINC02610, LINC02615, LINC02648, LINC02652, LINC02658, LINC02674, LINC02693,
LINC02709, LINC02710, LINC02716, LINC02724, LINC02733, LINC02734, LINC02735, LINC02739, LINC02741, LINC02747, LINC02751, LINC02752, LINC02756, LINC02757, LINC02764, LINC02772, LINC02774, LINC02777, LINC02798, LINC02800, LINC02803, LINC02815, LINC02831, LINC02833, LINC02841,
LINC02843, LINC02845, LINC02846, LINC02851, LINC02862, LINC02863, LINC02872, LINC02873, LINC02875, LINC02882, LINC02889, LINC02901, LINC02912, LINC02930, LINC02932, LINC02944, LINC02947, LINC02950, LINC02951, LINC02955, LINC02958, LINC02965, LINC02983, LINC02984, LINC02985,
LINC02987, LINC02997, LINC03002, LINC03007, LINC03009, LINC03011, LINC03013, LINC03014, LINC03015, LINC03016, LINC03017, LINC03033, LINC03046, LINC03053, LINC03062, LINC03064, LINC03065, LINC03098, LINC03099, LINC03100, LINC03102, LINC03103, LINC03109, LINC03126, LINC03133,
LINC03143, LINC03146, LINC03199, LINC03235, LINGO1, LIPA, LIPC-AS1, LIPE, LIPG, LIPH, LIPM, LIPT1, LIPT2, LIPT2-AS1, LITAF, LITATS1, LIX1, LIX1L, LIX1L-AS1, LL0XNC01-250H12.3, LLGL1, LLGL2, LLPH, LLPH-DT, LMAN2,
LMAN2L, LMBR1, LMBR1L, LMBRD1, LMBRD2, LMCD1, LMF1, LMF2, LMLN, LMNA, LMNB1, LMNB1-DT, LMNB2, LMNTD1, LMNTD2, LMO3, LMO4, LMO7, LMOD2, LMTK2, LMX1A, LNC-LBCS, LNCATV, LNCBRM, LNCHR1,
LNCMB1, LNCOC1, LNCOG, LNP1, LNPEP, LNPK, LNX1, LNX1-AS2, LNX2, LOC100128362, LOC100128770, LOC100128993, LOC100129456, LOC100129589, LOC100130268, LOC100130357, LOC100130602, LOC100130612, LOC100130801, LOC100131496, LOC100132078, LOC100133102, LOC100286962, LOC100287148, LOC100288637,
LOC100289230, LOC100289568, LOC100419046, LOC100419058, LOC100419154, LOC100419318, LOC100419512, LOC100419739, LOC100419812, LOC100419912, LOC100419913, LOC100419928, LOC100420066, LOC100420114, LOC100420119, LOC100420226, LOC100420385, LOC100420647, LOC100420658, LOC100420839, LOC100420899, LOC100421364, LOC100421402, LOC100421468, LOC100421622,
LOC100421775, LOC100422274, LOC100422399, LOC100422497, LOC100422549, LOC100422564, LOC100505942, LOC100505985, LOC100506235, LOC100506274, LOC100506474, LOC100506551, LOC100506869, LOC100507053, LOC100507250, LOC100533631, LOC100533706, LOC100652758, LOC100996437, LOC100996660, LOC101927018, LOC101927143, LOC101927259, LOC101927269, LOC101927344,
LOC101927377, LOC101927410, LOC101927413, LOC101927434, LOC101927468, LOC101927557, LOC101927572, LOC101927609, LOC101927661, LOC101927687, LOC101927702, LOC101927708, LOC101927727, LOC101927769, LOC101928008, LOC101928053, LOC101928254, LOC101928389, LOC101928392, LOC101928417, LOC101928450, LOC101928565, LOC101928796, LOC101928881, LOC101928924,
LOC101928937, LOC101928994, LOC101929106, LOC101929130, LOC101929270, LOC101929408, LOC101929413, LOC101929457, LOC101929460, LOC101929470, LOC101929566, LOC101929609, LOC101929698, LOC102467226, LOC102546299, LOC102606466, LOC102723305, LOC102723324, LOC102723413, LOC102723834, LOC102723838, LOC102724220, LOC102724323, LOC102724479, LOC102724877,
LOC105274304, LOC105369147, LOC105369167, LOC105369187, LOC105369515, LOC105369558, LOC105369728, LOC105369736, LOC105369885, LOC105369908, LOC105370061, LOC105370103, LOC105370473, LOC105370532, LOC105370777, LOC105370781, LOC105370792, LOC105370921, LOC105370969, LOC105371006, LOC105371062, LOC105371083, LOC105371129, LOC105371143, LOC105371240,
LOC105371430, LOC105371574, LOC105371597, LOC105371712, LOC105371762, LOC105371773, LOC105371956, LOC105372132, LOC105372146, LOC105372295, LOC105372424, LOC105372430, LOC105372435, LOC105372480, LOC105372703, LOC105372705, LOC105372710, LOC105372738, LOC105372747, LOC105372988, LOC105372990, LOC105373496, LOC105373888, LOC105374042, LOC105374171,
LOC105374428, LOC105374593, LOC105374780, LOC105374971, LOC105374974, LOC105375224, LOC105375523, LOC105375623, LOC105375635, LOC105375844, LOC105375903, LOC105375924, LOC105375971, LOC105376060, LOC105376314, LOC105376429, LOC105376805, LOC105377134, LOC105377155, LOC105377259, LOC105377261, LOC105377329, LOC105377366, LOC105377543, LOC105377672,
LOC105378482, LOC105379109, LOC105379230, LOC105379311, LOC105379327, LOC105379340, LOC105379350, LOC107984010, LOC107984643, LOC107984851, LOC107984948, LOC107985532, LOC107985792, LOC107986163, LOC107986277, LOC107986453, LOC107986777, LOC107986837, LOC107986951, LOC112267969, LOC112267977, LOC112268136, LOC122455340, LOC122526780, LOC124900179,
LOC124900192, LOC124900193, LOC124900201, LOC124900217, LOC124900226, LOC124900229, LOC124900235, LOC124900256, LOC124900267, LOC124900269, LOC124900271, LOC124900275, LOC124900291, LOC124900305, LOC124900306, LOC124900316, LOC124900322, LOC124900332, LOC124900339, LOC124900344, LOC124900367, LOC124900372, LOC124900398, LOC124900406, LOC124900407,
LOC124900409, LOC124900414, LOC124900426, LOC124900429, LOC124900430, LOC124900434, LOC124900439, LOC124900440, LOC124900448, LOC124900454, LOC124900460, LOC124900469, LOC124900476, LOC124900493, LOC124900517, LOC124900519, LOC124900536, LOC124900551, LOC124900554, LOC124900555, LOC124900562, LOC124900564, LOC124900637, LOC124900886, LOC124901075,
LOC124901355, LOC124901405, LOC124901449, LOC124901508, LOC124901509, LOC124901619, LOC124901861, LOC124901990, LOC124902013, LOC124902045, LOC124902062, LOC124902108, LOC124902280, LOC124902453, LOC124902477, LOC124902567, LOC124902623, LOC124902629, LOC124902769, LOC124902826, LOC124902847, LOC124902860, LOC124903031, LOC124903074, LOC124903092,
LOC124903372, LOC124903387, LOC124903417, LOC124903420, LOC124903423, LOC124903567, LOC124903629, LOC124903667, LOC124903670, LOC124903956, LOC124904039, LOC124904048, LOC124904151, LOC124904154, LOC124904242, LOC124904411, LOC124904434, LOC124904546, LOC124904613, LOC124904669, LOC124904695, LOC124904701, LOC124904756, LOC124904795, LOC124904890,
LOC124904917, LOC124905119, LOC124905258, LOC124905268, LOC124905716, LOC124905951, LOC124906145, LOC124906148, LOC124906194, LOC124906209, LOC124906346, LOC124906712, LOC124907725, LOC124909383, LOC127814295, LOC128071543, LOC153910, LOC283299, LOC283683, LOC284788, LOC284798, LOC317727, LOC375196, LOC388282, LOC389199,
LOC392266, LOC441179, LOC613206, LOC644169, LOC645967, LOC646012, LOC730098, LOC730338, LOC93429, LOH12CR2, LOLI1, LONP1, LONP2, LONRF1, LONRF2, LONRF3, LOX, LOXL1-AS1, LOXL2-AS1, LOXL3, LPAR1, LPAR2, LPAR5, LPAR6, LPCAT2,
LPCAT3, LPCAT4, LPGAT1-AS1, LPIN1, LPIN2, LPIN3, LPP, LPP-AS2, LPXN, LRAT, LRATD1, LRATD2, LRBA, LRBA-AS1, LRCH1, LRCH3, LRCH4, LRFN3, LRFN4, LRG1, LRIF1, LRIG1, LRIG2, LRIG2-DT, LRIG3,
LRIG3-DT, LRIT3, LRMDA, LRP1, LRP10, LRP11, LRP11-AS1, LRP1B, LRP2BP, LRP2BP-AS1, LRP3, LRP4, LRP4-AS1, LRP6, LRP8, LRPAP1, LRPPRC, LRR1, LRRC1, LRRC14, LRRC17, LRRC2, LRRC20, LRRC23, LRRC24,
LRRC27, LRRC28, LRRC32, LRRC34, LRRC36, LRRC37A11P, LRRC37A3, LRRC37A5P, LRRC37A6P, LRRC37B, LRRC38, LRRC4, LRRC40, LRRC41, LRRC45, LRRC46, LRRC47, LRRC49, LRRC51, LRRC52-AS1, LRRC56, LRRC57, LRRC58, LRRC59, LRRC61
